Organism: Xenopus laevis
Source: singleCellBase
Tissue: Skin

Markers, PMID 31097661 (2):
foxa1.L, Otog.S

Cell type: Secretory cells, Skin
Subtypes: Small secretory cell
Papers: Identification of a regeneration-organizing cell in the Xenopus tail
